Organism: Xenopus laevis
Source: Xenbase phenotype annotations

Genes whose perturbation gives this phenotype (2):
- gmnc.S (geminin coiled-coil domain containing S homeolog): morpholino injection PMID:26778655
- gmnc.L (geminin coiled-coil domain containing L homeolog): morpholino injection PMID:26778655

Phenotype: abnormal development of multiciliated epidermal cell
An abnormal development of the multiciliated epidermal cell.
Identifier: XPO:0133311
